Phenotype: neuron
Organism: Danio rerio
Source: ZFIN single-gene phenotypes, by affected structure or process
Aspect: zebrafish anatomy
Further genes annotated only to more specific terms: 788
The basic cellular unit of nervous tissue. Each neuron consists of a body, an axon, and dendrites. Their purpose is to receive, conduct, and transmit impulses in the nervous system.
Identifier: ZFA:0009248
Parent terms: is a anatomical entity; is a electrically responsive cell; is a electrically signaling cell; part of nervous system
Child terms with annotated genes: hypocretin-secreting neuron (6); noradrenergic neuron (4); receptor cell (sensu Animalia) (324); interneuron (133); autonomic neuron (32); cholinergic neuron (1); peripheral neuron (19); CNS neuron (sensu Vertebrata) (207); afferent neuron (86); efferent neuron (273); primary neuron (118); secondary neuron (34); GABAergic neuron (6); glutamatergic neuron (7); dopaminergic neuron (35); glycinergic neuron (1)

Genes whose perturbation gives this phenotype (53):
- aanat2 (aralkylamine N-acetyltransferase 2): (chromosome organization decreased occurrence) aanat2<ct801/ct801>; biu13Tg; nns6Tg ZDB-PUB-190308-5
- akt1 (AKT serine/threonine kinase 1): (apoptotic) TU + MO1-akt1 ZDB-PUB-130201-5; (apoptotic) TU + MO2-akt1 ZDB-PUB-130201-5
- bap1 (BRCA1 associated deubiquitinase 1): (hyperplastic) AB + MO1-bap1 ZDB-PUB-100105-30
- bloc1s2 (biogenesis of lysosomal organelles complex 1 subunit 2): (decreased amount) bloc1s2<ioz8/ioz8> ZDB-PUB-161011-12
- bmp2b (bone morphogenetic protein 2b): (increased amount) bmp2b<ta72a/ta72a> ZDB-PUB-000309-37
- bmp5 (bone morphogenetic protein 5): (decreased amount) TU + MO2-bmp5 ZDB-PUB-161030-13
- ca8 (carbonic anhydrase 8 (inactive)): (apoptotic) AB + MO1-ca8 ZDB-PUB-121102-22; (apoptotic) AB + MO1-ca8 + MO4-tp53 ZDB-PUB-121102-22
- capn1a (calpain 1, (mu/I) large subunit a): (microtubule cytoskeleton disorganized) AB/TU + MO1-capn1a ZDB-PUB-160507-4
- chd7 (chromodomain helicase DNA binding protein 7): (myelin sheath decreased thickness) chd7<ah517/ah517> (AB) ZDB-PUB-230910-59
- cln3 (CLN3 lysosomal/endosomal transmembrane protein, battenin): (morphology) knu3Tg + MO1-cln3 ZDB-PUB-160622-4
- dhrs12la (dehydrogenase/reductase 12-like a): (myelin sheath structure) WT + MO1-dhrs12la ZDB-PUB-191110-8
- eif2b5 (eukaryotic translation initiation factor 2B subunit epsilon): (cell population proliferation decreased occurrence) eif2b5<zc102/zc102> ZDB-PUB-201212-20
- elmo1 (engulfment and cell motility 1 (ced-12 homolog, C. elegans)): (myelin sheath decreased amount) elmo1<kbc1/kbc1> ZDB-PUB-190605-10; (axon decreased amount) elmo1<kbc1/kbc1> ZDB-PUB-190605-10
- fbxo5 (F-box protein 5): (microtubule molecular quality) fbxo5<x1/x1> ZDB-PUB-130514-1; (increased size) fbxo5<x1/x1> ZDB-PUB-130514-1
- gba2 (glucosylceramidase beta 2): (axon truncated) WT + MO1-gba2 ZDB-PUB-130131-7
- glrx2 (glutaredoxin 2): (axon decreased length) WT + MO1-glrx2 ZDB-PUB-111206-8; (decreased amount) WT + MO1-glrx2 ZDB-PUB-111206-8; (decreased amount) nns1Tg + MO1-glrx2 ZDB-PUB-111206-8; 2 more
- insm1a (INSM transcriptional repressor 1a): (undifferentiated) ml2Tg + CRISPR1-insm1a ZDB-PUB-170913-4; (undifferentiated) ml2Tg + MO5-insm1a ZDB-PUB-170913-4
- kdm5c (lysine demethylase 5C): (degenerate) WT + MO2-kdm5c ZDB-PUB-100427-27; (degenerate) WT + MO1-kdm5c ZDB-PUB-100427-27
- kif15 (kinesin family member 15): (decreased branchiness) knu3Tg + MO1-kif15 ZDB-PUB-140925-5; (axon increased length) knu3Tg + MO1-kif15 ZDB-PUB-140925-5; (filopodium increased length) knu3Tg + MO1-kif15 ZDB-PUB-140925-5
- kif5aa (kinesin family member 5A, a): (mitochondrion mobility) kif5aa<sa7168/sa7168> ZDB-PUB-141031-8
- kifbp (kinesin family binding protein): (microtubule cytoskeleton disorganized) kifbp<st23/st23> ZDB-PUB-080209-11
- lingo1b (leucine rich repeat and Ig domain containing 1b): (myelination increased process quality) WT + MO2-lingo1b ZDB-PUB-140102-9; (myelin sheath increased thickness) WT + MO2-lingo1b ZDB-PUB-140102-9
- mfn2 (mitofusin 2): (mitochondrion circular) mfn2<hu3528/hu3528> ZDB-PUB-130712-16; (mitochondrion localization decreased process quality) mfn2<hu3528/hu3528> ZDB-PUB-130712-16; (mitochondrion mislocalised) mfn2<hu3528/hu3528> ZDB-PUB-130712-16
- mib1 (MIB E3 ubiquitin protein ligase 1): (decreased amount) mib1<tfi91/tfi91> ZDB-PUB-151101-5; (decreased amount) mib1<ta52b/ta52b> ZDB-PUB-151101-5
- myrf (myelin regulatory factor): (myelin sheath decreased thickness) myrf<ue70/ue70> (TL) ZDB-PUB-210922-24
- ndnf (neuron-derived neurotrophic factor): (mislocalised) zf103Tg + MO1-ndnf + MO2-ndnf ZDB-PUB-191231-14
- nexmifa (neurite extension and migration factor a): (decreased amount) nexmifa<zf3749/zf3749>; ml2Tg ZDB-PUB-220419-20
- nfasca (neurofascin homolog (chicken) a): (node of Ranvier decreased amount) nfasca<tum112/tum112> ZDB-PUB-220217-6
- nfia (nuclear factor I/A): (axon decreased length) nfia<sa16768/sa16768> ZDB-PUB-220113-6
- nomo (nodal modulator): (decreased ratio forebrain) nomo<zf3952/zf3952> ZDB-PUB-240123-5; (decreased ratio telencephalon) nomo<zf3952/zf3952> ZDB-PUB-240123-5
- ogg1 (8-oxoguanine DNA glycosylase): (plasma membrane structure) WT + MO1-ogg1 ZDB-PUB-131029-13
- optn (optineurin): (vesicle decreased speed) optn<sa143/sa143> ZDB-PUB-141021-3
- otud7b (OTU deubiquitinase 7B): (hyperplastic) AB + MO1-otud7b ZDB-PUB-100105-30
- plk1 (polo-like kinase 1 (Drosophila)): (decreased amount) zf35Tg + MO1-plk1 ZDB-PUB-100719-49
- prokr1b (prokineticin receptor 1b): (axon disorganized) zf103Tg + MO1-prokr1b ZDB-PUB-200508-5
- psen1 (presenilin 1): (increased amount) WT + MO3-psen1 ZDB-PUB-090706-9
- psen2 (presenilin 2): (increased amount) WT + MO2-psen2 ZDB-PUB-090706-9
- rcor1 (REST corepressor 1): (decreased amount) rcor1<sbu54/sbu54> ZDB-PUB-190714-6
- scn1lab (sodium channel, voltage-gated, type I like, alpha b): (apoptotic) nns14Tg; nns25Tg + MO2-scn1lab ZDB-PUB-191011-2
- selenoh (selenoprotein H): (decreased amount) selenoh<hi2737Tg/hi2737Tg> ZDB-PUB-160903-3
- sfpq (splicing factor proline/glutamine-rich): (decreased amount) sfpq<kg41/kg41> ZDB-PUB-210413-2; (neuron projection molecular quality) sfpq<kg41/kg41>; knu3Tg ZDB-PUB-221123-8
- smad2 (SMAD family member 2): (degenerate) WT + MO2-smad2 ZDB-PUB-071125-22
- smad3a (SMAD family member 3a): (degenerate) WT + MO1-smad3a ZDB-PUB-071125-22
- smad3b (SMAD family member 3b): (degenerate) WT + MO3-smad3b ZDB-PUB-071125-22
- snx14 (sorting nexin 14): (autophagosome increased amount) AB/TU + MO1-snx14 ZDB-PUB-150408-10; (apoptotic) AB/TU + MO1-snx14 ZDB-PUB-150408-10
- spi1b (Spi-1 proto-oncogene b): (axon decreased amount) WT + MO1-spi1b ZDB-PUB-190605-10
- supt5h (SPT5 homolog, DSIF elongation factor subunit): (apoptotic) supt5h<fh20/fh20> ZDB-PUB-050930-13
- syf2 (SYF2 pre-mRNA-splicing factor): (decreased amount) WT + MO1-syf2 ZDB-PUB-120327-13
- tamalin (trafficking regulator and scaffold protein tamalin): (apoptotic process increased process quality) tamalin<km12/+> (AB) ZDB-PUB-221115-36
- tcf12 (transcription factor 12): (axon decreased length) zf103Tg/+ + MO1-tcf12 ZDB-PUB-200706-3; (decreased distribution) zf103Tg/+ + MO2-tcf12 ZDB-PUB-200706-3; (spatial pattern) zf103Tg/+ + MO2-tcf12 ZDB-PUB-200706-3; 7 more
- trappc11 (trafficking protein particle complex subunit 11): (decreased amount) AB + MO1-trappc11 ZDB-PUB-230226-32
- uchl3 (ubiquitin carboxyl-terminal esterase L3 (ubiquitin thiolesterase)): (hyperplastic) AB + MO1-uchl3 ZDB-PUB-100105-30
- vhl (von Hippel-Lindau tumor suppressor): (increased amount) zf148Tg + MO1-vhl ZDB-PUB-170111-3
